Organism: Mus musculus
Source: miEAA, TransmiR Transcription factors precursor

microRNAs (19):
mmu-mir-9-1 mmu-mir-96 mmu-mir-6236 mmu-mir-19b-1 mmu-mir-19a mmu-mir-3093 mmu-mir-92a-1 mmu-mir-17 mmu-mir-490 mmu-mir-690 mmu-mir-101c mmu-mir-5120 mmu-mir-18a mmu-mir-3078 mmu-mir-183 mmu-mir-9b-1 mmu-mir-300 mmu-mir-124-1 mmu-mir-20a

microRNA set: Bmi1
